Relations of Homo sapiens ARPP19 in MSigDB transcription factor motif sets, through Pathway Commons

ARPP19 has its expression controlled by ETS1; GABPA; GABPB2; LEF1; MAFG; PDX1; TCF3; ZEB1.